Organism: Homo sapiens
Source: Enrichr library Elsevier Pathway Collection
Set type: genes taking part in a curated pathway
Resource: http://www.transgene.ru/disease-pathways/

Genes (60):
AKT1, APAF1, BAD, BAX, BCL2, BCL2L1, BRAF, CASP3, CASP9, CREB1, CREBBP, CTNNB1, CYCS, EGF, EGFR, EP300, ERBB2, ERBB3, ERBB4, ESR1, FOS, FOXO1, FOXO3, GRB2, GSK3B,
HBEGF, HRAS, JAK1, JAK2, JUN, KRAS, LEF1, MAP2K1, MAP2K2, MAP2K3, MAP2K4, MAP3K5, MAPK1, MAPK10, MAPK3, MAPK8, MAPK9, MDM2, MTOR, MYC, NCOA1, NCOA3, NRG1, PDPK1, PIK3CA,
PIK3R1, PTEN, SHC1, SOS1, SRC, STAT3, STAT5A, TCF4, TGFA, TP53

Gene list: Mucinous Ovarian Carcinoma
